BCL2L14
Homo sapiens, miEAA, miRTarBase mature

microRNAs (10):
- hsa-miR-8069
- hsa-miR-4679
- hsa-miR-6753-3p
- hsa-miR-4677-3p
- hsa-miR-7107-3p
- hsa-miR-4527
- hsa-miR-3663-5p
- hsa-miR-6503-5p
- hsa-miR-4635
- hsa-miR-570-3p
